Organism: Homo sapiens
Source: miEAA, miRPathDB GO Molecular function mature

microRNAs (2):
- hsa-miR-4700-3p
- hsa-miR-675-5p

microRNA set: dynein complex binding
